Organism: Pseudomonas aeruginosa PAO1
Source: Gene Ontology annotations
Aspect: molecular function
Evidence codes: IBA biological aspect of ancestor; IEA electronic annotation

Genes annotated directly (3):
- PA2795 (tRNA-dihydrouridine synthase A): enables, IEA; IBA
- PA4852 (hypothetical protein): enables, IEA
- PA3129 (tRNA-dihydrouridine synthase C): enables, IEA

GO term: tRNA dihydrouridine synthase activity
Catalysis of the reaction: a 5,6-dihydrouridine in tRNA + NAD(P)+ = a uridine in tRNA + H+ + NAD(P)H.
Identifier: GO:0017150
Parent terms: is a RNA dihydrouridine synthase activity; is a catalytic activity, acting on a tRNA
Child terms with annotated genes: tRNA-dihydrouridine16 synthase activity (1); tRNA-dihydrouridine20 synthase activity (1); tRNA-dihydrouridine20a synthase activity (1)
